immunodeficiency 69
Mus musculus, Alliance of Genome Resources disease annotations

A T cell and NK cell immunodeficiency characterized by increased susceptibility to disseminated mycobacterial infection and failure of T and NK cells to produce gamma-interferon when stimulated in vitro that has material basis in homozygous or compound heterozygous mutation in the IFNG gene on chromosome 12q15.

Identifier: DOID:0112006
Synonyms: IFNG deficiency, autosomal recessive; IMD69; immunodeficiency 69, mycobacteriosis; immunodeficiency 69, mycobacteriosis, autosomal recessive
Parent terms: is a autosomal recessive disease; is a T cell and NK cell immunodeficiency; is a Nontuberculous Mycobacterium Infections
Evidence codes: IEA electronic annotation

Associated genes (1):
- Ifng (interferon gamma): implicated via orthology, IEA based on IFNG (Hsa)
